Organism: Homo sapiens
Source: Harmonizome dataset CCLE Cell Line Gene CNV Profiles
Set type: cell line
Association: gene-cell line associations by copy number variation of gene across cell lines
Measurement: copy number variation by microarray

High copy number (646):
SMCO2, ABT1, ZNF322, HMGN4, HCG11, BTN1A1, LOC285819, BTN3A1, BTN2A2, BTN3A2, H3C8, H2BC10, H4C8, H4C6, H4C7, H3C7, H2BC9, HFE, H2AC4, BTN2A3P, H1-2, H4C3, H1-6, H2BC4, H3C2,
H2AC6, H1-4, H4C4, H2BC6, H4C2, BTN2A1, H2AC7, H3C4, H2BC7, H4C5, TRIM38, H3C6, H2BC5, H3C1, H1-1, H4C1, H2AC8, H2BC8, H1-3, H3C3, H2BC3, BMAL2, BTN3A3, H2AC2P, H2AC1,
H2BC1, SLC17A4, SLC17A1, SLC17A2, SLC17A3, SCGN, STK38L, C12orf71, MED21, FGFR1OP2, INTS13, TM7SF3, RIPOR2, SOX5, MIR920, PPFIBP1, LOC100130417, FAM41C, CARMIL1, ITPR2, LOC100288069, LINC00115, LINC01128, NIT2, TBC1D23,
LINC00477, SAMD11, BHLHE41, SSPN, CMAHP, RASSF8, RASSF8-AS1, MIR4302, BCAT1, C1QTNF9, LINC02909, IRAG2, CREM, PARD3, CUL2, SPATA13-AS1, MIR2276, SPATA13, C1QTNF9B, PCOTH, MIPEP, ETFRF1, DNAI7, KRAS, CADPS2,
LMNTD1, PRSS16, H2BC11, MIR3143, LOC100270746, H2AC12, H4C9, H2BC12, H2AC11, LINC00240, NAT8B, GUSBP2, SLC9A1, RPA2, ZNF204P, ZNF391, VN1R10P, POM121L2, ZDHHC18, PIGV, SFN, AMER2, ARID1A, TPTE2P1, PABPC3,
GPN2, GPATCH3, FAM76A, IFI6, STX12, SCARNA1, PPP1R8, PTAFR, RNU11, GMEB1, ALMS1P1, ZNF184, ATP12A, CPAP, NR0B2, SNORA61, SNHG12, SNORD99, SNORA44, SNORA16A, RAB42, TAF12, SMPDL3B, FGR, XKR8,
THEMIS2, KDF1, NUDC, DNAJC8, YTHDF2, MED18, GJD4, PHACTR4, EFR3A, MIR1976, RPS6KA1, MTMR6, RNF17, HMGN2, OC90, HHLA1, TRNAU1AP, RCC1, SNHG3, TMEM200B, SRSF4, EPB41, NUP58, ATP5IF1, SESN2,
TENT5B, TRNP1, OPRD1, TPTE2P6, AHDC1, RUNX3, FZD8, MIR4683, HPYR1, EYA3, DHDDS, WDTC1, LIN28A, RPL21P28, HTR1D, ID3, E2F2, CLIC4, PTPRU, PDIK1L, MATN1-AS1, MATN1, LOC646471, SELENON, MTFR1L,
AUNIP, PAQR7, TRIM63, SLC30A2, LDLRAP1, EXTL1, MAN1C1, MIR3917, STMN1, PAFAH2, KCNQ3, RPL11, ELOA, ELOA-AS1, PITHD1, LYPLA2, HMGCL, GALE, FUCA1, MDS2, MIR378F, CNR2, HNRNPR, CCN4, NDRG1,
FAM110D, ZNF593, CATSPER4, CNKSR1, SH3BGRL3, CEP85, MECR, CD52, UBXN11, CRYBG2, LOC644961, ZNF683, ST3GAL1, MIR4684, EPHA8, MIR4253, EPHB2, C1QB, C1QA, C1QC, IL22RA1, IFNLR1, NIPAL3, RCAN3AS, TEX46,
RCAN3, MIR3115, STPG1, KDM1A, GRHL3, LUZP1, LOC284632, PTF1A, MSRB2, TCEA3, ASAP3, MIR4420, LAPTM5, MACO1, ALPL, APBB1IP, FAM238B, DNAAF11, PDSS1, FAM238A, GAD2, ZNF436, ZNF436-AS1, LOC100130992, EBLN1,
RAB18, SRRM1, ASAP1-IT1, SYTL1, CD164L2, MAP3K6, FCN3, TMEM222, GPR3, WNT4, ZBTB40, MYO3A, DNAJC1, SPAG6, LOC100499489, YME1L1, MASTL, ACBD5, LRRC37A6P, TMEM71, SLA, PTCHD3, PHF20L1, ARMC3, RAP1GAP,
SRSF10, PNRC2, ATP8A2, COMMD3, MIR603, SYF2, ABI1, ECE1, ASAP1-IT2, MIR5194, LOC100506801, SDC3, GPR158-AS1, USP48, MYOM3, SNORD103C, SNORD103B, SNORD103A, TG, NCMAP, PEF1, COL16A1, LDC1P, OTUD1, ANKRD26,
MIR548AC, ASAP1, PYCR3, TIGD5, GSDMD, NKAIN1, BMI1, COMMD3-BMI1, ARHGAP21, SNRNP40, BAMBI, LINC00837, LINC01141, FAM43B, MUL1, CAMK2N1, PRTFDC1, PLA2G2F, ZC3H3, THNSL1, ENKUR, CPLANE2, ARHGEF19, HP1BP3, SH2D5,
KIF17, PINK1, DDOST, WAC-AS1, SERINC2, MAFA, RHPN1-AS1, RHPN1, ZCCHC17, WAC, LINC01226, HCRTR1, TINAGL1, C10orf67, LCK, GFUS, NAPRT, MROH6, EEF1D, FAM229A, MARCKSL1, TSSK3, BSDC1, SPATA21, MIR4254,
PLA2G2D, MKX, OTUD3, PLA2G2E, PLA2G2A, PLA2G5, LDLRAD2, EIF4G3, VWA5B1, RHCE, UBXN10, PLA2G2C, PUM1, FABP3, DCDC2B, IQCC, CCDC28B, FAM167B, TMEM234, EIF3I, MTMR9LP, TXLNA, GPIHBP1, PADI4, KPNA6,
HDAC1, ZBTB8B, NBPF3, RNF186, PADI6, RCC2, ADGRB2, CDA, ZNF696, ADCY8, ZFP41, GLI4, AKR7A2, ODAD2, NECAP2, SZRD1, KLHDC7A, CSMD2-AS1, HSPG2, HMGB4, CYRIB, C1orf94, TOP1MT, ENPP2, UBR4,
HTR6, NBL1, TMCO4, IGSF21, FBXO42, ACTL8, UQCRHL, PADI1, MAL2, UTP23, TMEM39B, AARD, FNDC5, S100PBP, LY6E, LY6S-AS1, SLC66A1, TMEM51-AS1, EPHA2, SDHB, RAD21, RAD21-AS1, MIR3610, EMC1, AKR7A3,
MRTO4, LOC100506730, CCN3, CTRC, CASP9, ZBTB17, CELA2A, CELA2B, ALDH4A1, TAS1R2, MIR4695, MICOS10, MICOS10-NBL1, EFHD2, PIP4K2A, SPEN, KHDRBS1, PRDM2, DSCC1, TSLIG1, PADI2, PDPN, SRARP, EIF3H, TMEM50A,
SLC25A34, FBLIM1, TMEM82, TNFRSF11B, LOC400736, RSRP1, ADGRB1, TAF2, ARHGEF10L, SLC30A8, SPOCD1, SPEN-AS1, ZBTB8A, JRK, THEM6, SLURP1, LYPD2, TMEM54, HPCA, ARC, CYP11B1, GML, LOC100288181, PSCA, LY6K,
CYP11B2, LY6E-DT, AKR7L, MED30, PTP4A3, AGMAT, DNAJC16, MIR3605, MROH5, RBBP4, TRIM62, AK2, AZIN2, C1orf216, CLSPN, NHSL3, YARS1, SYNC, SACK1A-AS1, TRPS1, SFPQ, SAMD12-AS1, NCDN, PRAMEF16, KIAA0319L,
LRRC38, MIR4422, PAX7, LINC00536, ZHX2, RNF19B, LY6H, FAM135B, GSDMC, DERL1, GPR20, LINC01300, ZNF362, ZSCAN20, DDI2, LINC00645, PHC2, CSMD2, PSMB2, AGO4, TFAP2E, MIR4663, SACK1A, TBC1D31, C8orf76,
CFAP107, PRAMEF12, KLHL38, HSPB7, WASF2, PRAMEF1, MIR5586, ZMYM4, PRAMEF17, CAPZB, LINC00051, MIR4472-1, LOC100507634, DENND3, TSNARE1, PRKAA2, PRAMEF14, HAS2, HAS2-AS1, PRAMEF9, PRAMEF15, PLPP3, PTP4A2, AADACL3, CHRAC1,
ALG6, DLEU2L, PADI3, ITGB3BP, SLC45A4, GJB5, GJB4, FOXG1, TTC4, AGO1, IFFO2, COLEC10, FER1L6-AS1, ANXA13, LINC01134, RNF139, LOC391003, PRAMEF19, KCNK9, C8B, FAM131C, MIR5095, CLCNKB, TYW2, TRAPPC9,
PGM1, CLCNKA, FYB2, FOXD3, USP24, SMIM1, GFOD3P, CCDC27, MTBP, C1orf174, DFFB, LRRC47, CEP104, CROCCP3, COCH, LOC100506071, OMA1, ATAD2, MROH7, TACSTD2, SAMD12, MROH7-TTC4, EXT1, GJA4, GJB3,
LINC01551, AGO2, LINC00466, FAM91A1, FHAD1, ZMYM1, LOC653160, TMEM35B, RAVER2, ZHX1, ZHX1-C8orf76, NTAQ1, PARS2, LOC284661, MYSM1, C8A, MTSS1, ATG4C, NDUFB9, TATDN1, HSD52

Low copy number (417):
MIR133B, CRISP1, CRISP2, DEFB110, DEFB113, MIR206, MMUT, DEFB133, RHAG, DEFB112, DEFB114, MTMR7, GSTA3, GSTA7P, GSTA4, ADGRF5, CRISP3, ENPP4, TFAP2D, TFAP2B, EFHC1, CLIC5, ORAI1, FBXO9, PGK2,
C6orf141, LOC730101, TDRD6, ENPP5, PAQR8, IL17F, GLYATL3, IL17A, PLA2G7, ANKRD66, MCM3, SYT9, SLC25A27, GCM1, TMEM14A, MIR320C1, CILK1, MIR133A1, MIR1-2, MIB1, MIR5685, ELOVL5, RPS16P5, MIR4319, ERICH1,
MIR4498, LRRC1, ADGRF1, ADGRF4, OPN5, CDC5L, MIR586, ADGRF2P, KLHL31, NTSR1, GFRAL, BMP8B, TRAM2, OXCT2, MEP1A, CENPQ, RGS6, GSTA5, ACOT9, ABHD3, GSTA1, CDCA7L, RAB23, BAG2, BEND6,
KIAA1586, ZNF451, ABHD4, FNDC8, RAD51D, NLE1, SLC35G3, UNC45B, SLFN12L, SNORD7, PEX12, SLFN14, RAD51L3-RFFL, RFFL, CYP39A1, LYZL6, CCL5, HEATR9, CCL16, GAS2L2, CCL23, PGBDF, MMP28, RASL10B, CCL15,
TAF15, CCL18, AP2B1, CCL3, CCL4, LHX1, C17orf78, RUNX2, GATA6, MICALL2, DHRS11, MRM1, ZNHIT3, PIGW, GGNBP2, RNF135, MIR4733, SUZ12, TMEM98, HCRTR2, COL21A1, HDAC8, ZNF830, CCT6B, LIG3,
SLFN5, CCL2, CCL11, CCL8, TMEM132E-DT, MIR632, C17orf75, ARGFXP2, RHOT1, CDK5R1, PSMD11, SH3GL1P1, LRRC37B, RDM1, CCL14, CCL15-CCL14, TNFRSF21, PTCHD4, GNG7, MIR2909, WNT5B, ZNF207, UTP6, COPRS, SACK1B,
ITGA9, GSTA2, TTC41P, GCN1, TMEM63C, BMP5, TMEM132E, CCL7, AA06, SLFN11, SPACA3, PKHD1, CABLES1, DST, MLIP-IT1, CTAGE1, AATF, BRCA1, ARHGAP42, MYO1D, APP, CCL1, MIR365B, MIR4725, MIR193A,
TINAG, SLFN12, CCL13, SLFN13, SUPT3H, RCAN2, RHBDL3, CCNY, COL19A1, TBC1D3H, FAM13A, MIR4724, EXD3, ST6GAL1, MIR4741, RBBP8, LINC00965, HMGCLL1, SRPX, CABYR, TTC39C, CD2AP, MIR320C2, RMC1, NPC1,
ANKRD29, SIGLEC5, USP17L4, USP17L1, LOC729950, HRH4, IMPACT, OSBPL1A, RIOK3, RAB11FIP4, MAG, TBC1D3C, LAMA3, EVI2A, EVI2B, OMG, CCL4L2, CCL4L1, GCLC, FAM66B, ZNF705G, MYOM2, SMIM35, PRIM2, USP17L3,
MIR3622B, MIR3622A, CLU, USP17L8, CCL3L1, CCL3L3, SETBP1, CHRNA2, CCDC25, TRIM35, PNMA2, ADAMDEC1, MYO19, OR51B5, NKX3-1, STC1, SLC35D4, EPHX2, NKX2-6, NEFL, NEFM, ADAM7, SPTBN4, LOC286114, DEFB134,
NF1, SPOPL, SCARA3, PTK2B, MIR548I3, GNRH1, ADRA1A, ENTPD4, PPP2R2A, KCTD9, CDCA2, LOC100507156, R3HCC1, TNFRSF10A, TNFRSF10A-DT, EBF2, SS18, PSMA8, XPO7, DPYSL2, NPM2, FGF17, DOK2, SFTPC, LGI3,
REEP4, PHYHIP, POLR3D, MIR320A, PIWIL2, LOC286059, CTSO, SORBS3, C8orf58, PDLIM2, BNIP3L, DOCK5, LINC00208, BIN3-IT1, GFRA2, CHMP7, TNFRSF10D, SLC35G5, PPP1R3B, MIR4660, ERI1, NUDT18, HR, DMTN, TDH,
RHOBTB2, TNFRSF10B, LOC254896, AQP4, MIR124-1HG, MIR124-1, MIR597, PCAT18, DEFB135, CLDN23, FHIP2B, CBLN2, NEIL2, MIR1322, MIR598, EGR3, BMP1, SLC25A52, MIR4767, LOC100505817, FAM167A-AS1, TAF4B, FAM86B3P, PPP3CC, DEFB136,
SOX7, AQP4-AS1, TRAPPC8, RNF125, PRAG1, DEFA5, FAM90A2P, FAM66E, RNF138, C8orf74, MIR4659A, MIR4659B, SLC39A14, MTMR9, GATA4, LOXL2, MFHAS1, CNOT7, ZDHHC2, FGF20, BTBD3, MEP1B, DEFA3, KBTBD11, JAK1,
FGL1, LOC100287015, ACOT11, GS1-24F4.2, SIGLEC14, AGPAT5, SHROOM2, MIR383, TNKS, VPS37A, WBP11P1, KCTD1, ZNF324B, TIMM21, FBXO15, C18orf63, CYB5A, LOC157273, STMN4, NAT2, DEFA4, BIN3, C8orf48, B4GALT6, MIR3926-2,
MIR3926-1, CTSB, ADAM28, LOC286083, PEBP4, ZNF446, SLC27A5, PRSS55, LOC400655, DEFB1, CLN8, MIR596, MIR302F, LONRF1, TTR, NAT1, CNDP1, ZNF407-AS1, CNDP2, CCAR2, TNFRSF10C, ZNF324, DSC2, DSC1, PSTPIP2,
BLK, PINX1, ZNF271P, ZNF24, ZNF396, ATP6V1B2, LZTS1, PCM1, MIR3975, SLC14A1, MIR187, C18ORF21, INTS10, LPL, INO80C, KLHL14, LRRC37A2

Gene list: KURAMOCHI
